# T-helper 17 type immune response

Organism: Bos taurus
Source: Gene Ontology annotations
Aspect: biological process
Evidence codes: IEA electronic annotation; ISS sequence or structural similarity

An immune response which is associated with resistance to intracellular bacteria with a key role in inflammation and tissue injury. This immune response is associated with pathological autoimmune conditions such as multiple sclerosis, arthritis and psoriasis which is typically orchestrated by the production of particular cytokines by T-helper 17 cells, most notably interleukin-17, IL-21 and IL-22.

Genes annotated directly (4):
- NOTCH1 (notch receptor 1): involved in, IEA
- PHB1 (prohibitin 1): involved in, ISS
- STAT3 (signal transducer and activator of transcription 3): involved in, IEA; ISS
- TRAF3IP2 (TRAF3 interacting protein 2): involved in, IEA

Further genes annotated to more specific terms (5):
- NFKBIZ (NFKB inhibitor zeta)
- BATF (basic leucine zipper ATF-like transcription factor)
- LY9 (lymphocyte antigen 9)
- IL6 (interleukin 6)
- IRF4 (interferon regulatory factor 4)

Identifier: GO:0072538
Synonyms: Th17 immune response
Parent terms: is a adaptive immune response based on somatic recombination of immune receptors built from immunoglobulin superfamily domains
Child terms with annotated genes: T-helper 17 cell differentiation (6)
